Phenotype: decreased Tf body tethering to centromere
Species: Schizosaccharomyces pombe
Database: PomBase single-locus phenotype annotations
Description: A cellular process phenotype observed in the vegetative growth phase of the life cycle in which nuclear chromatin organization is abnormal, such regions containing transposons (Tf2 elements) are tethered to the centromere to a lower extent than normal.
Identifier: FYPO:0007270
Synonyms: decreased centromere tethering of Tf2 bodies; decreased Tf body tethering to centromere during vegetative growth; decreased Tf2 body tethering to centromere; reduced Tf body tethering to centromere
Parent terms: is a abnormal chromatin organization during vegetative growth

Genes whose perturbation gives this phenotype (5):
- clr6 (class 1 histone deacetylase Clr6): clr6-1 (amino_acid_mutation, Not assayed or wild type, Other) PMID:23084836
- cut14 (condensin complex SMC subunit Smc2): cut14-208 (amino_acid_mutation, Not assayed or wild type, microscopy) PMID:23084836
- hst4 (histone deacetylase, Sirtuin family, NAD-dependent Hst4): hst4delta (deletion, Other) PMID:23084836
- pku70 (Ku domain protein Pku70): pku70delta (deletion, microscopy) PMID:23084836
- pku80 (Ku domain protein Pku80): pku80delta (deletion, microscopy) PMID:23084836
